GO term: siRNA binding
Species: Macaca mulatta
Database: Gene Ontology annotations
Description: Binding to a small interfering RNA, a 21-23 nucleotide RNA that is processed from double stranded RNA (dsRNA) by an RNAse enzyme.
Identifier: GO:0035197
Synonyms: small interfering RNA binding
Parent terms: is a regulatory RNA binding
Aspect: molecular function
Evidence codes: IBA biological aspect of ancestor; IEA electronic annotation

Genes annotated directly (4):
- ARB2A (ARB2 cotranscriptional regulator A): contributes to, IBA
- A0A5F7ZI87: enables, IBA
- TARBP2 (TARBP2 subunit of RISC loading complex): enables, IEA; IBA
- PRKRA (protein activator of interferon induced protein kinase EIF2AK2): enables, IBA

Genes annotated directly: enables, IEA (8):
AGO2 DHX9 DICER1 FMR1 MBD2 MECP2 TLR7 TLR9
